Set: LHX3
Species: Homo sapiens
Database: Harmonizome dataset JASPAR Predicted Transcription Factor Targets
Description: LIM homeobox 3. This gene encodes a member a large protein family which carry the LIM domain, a unique cysteine-rich zinc-binding domain. The encoded protein is a transcription factor that is required for pituitary development and motor neuron specification. Mutations in this gene cause combined pituitary hormone deficiency 3. Alternative splicing results in multiple transcript variants. [provided by RefSeq, Dec 2010] (NCBI Entrez Gene Database, 8022)
Link: http://www.ncbi.nlm.nih.gov/gene/8022
Set type: transcription factor
Association: target gene-transcription factor associations predicted using known transcription factor binding site motifs
Measurement: association by computational motif search

Genes (11):
- ATP6V0A2 (ATPase H+ transporting V0 subunit a2)
- CCL28 (C-C motif chemokine ligand 28)
- CFAP300 (cilia and flagella associated protein 300)
- DCDC2C (doublecortin domain containing 2C)
- EDARADD (EDAR associated via death domain)
- KSR2 (kinase suppressor of ras 2)
- LIM2 (lens intrinsic membrane protein 2)
- MYOM2 (myomesin 2)
- PRSS35 (serine protease 35)
- SPTLC1 (serine palmitoyltransferase long chain base subunit 1)
- VAMP7 (vesicle associated membrane protein 7)
